# aspartylglucosaminuria

Organism: Danio rerio
Source: Alliance of Genome Resources disease annotations
Evidence codes: IEA electronic annotation

A lysosomal storage disease that is characterized by delayed speech at 2-3 years of age, has material basis in mutations in the AGA gene that result in the absence or shortage of the aspartylglucosaminidase enzyme in lysosomes, preventing the normal breakdown of glycoproteins.

Associated genes (1):
- aga (aspartylglucosaminidase): implicated via orthology, IEA based on AGA (Hsa), Aga (Mmu)

Identifier: DOID:0050461
Synonyms: AGA deficiencies; AGA deficiency; AGU; aspartylglucosamidase (AGA) deficiency; aspartylglucosamidase deficiencies; aspartylglucosamidase deficiency
Parent terms: is a lysosomal storage disease
